Organism: Homo sapiens
Source: Harmonizome dataset dbGAP Gene-Trait Associations
Set type: trait
Association: gene-trait associations curated from genetic association studies
Measurement: genetic association by data aggregation from genome-wide association and other genetic association studies

Genes (8):
ENTPD6, CLEC16A, IL2, EPS15, GLI3, DNAH5, ABL2, TSLP

Gene set: Rhinitis, Allergic, Seasonal
